# PMC6330361-mmc3.xlsx-Th17 Vs Th0 Common Up-Proteins Detected As Differentially Expressed Between Th17 And Th0 And Up-Regulated In Th17 When Compared To Th0 At Both 24H And 72H

Organism: Homo sapiens
Source: Enrichr library Rummagene signatures
Set type: gene sets mined from supplementary tables of open-access papers
Resource: https://rummagene.com/

Labelled up (21):
- ACSL4 (acyl-CoA synthetase long chain family member 4)
- ALCAM (activated leukocyte cell adhesion molecule)
- ATP1B1 (ATPase Na+/K+ transporting subunit beta 1)
- BASP1 (brain abundant membrane attached signal protein 1)
- CCL20 (C-C motif chemokine ligand 20)
- CD274 (CD274 molecule)
- EHD4 (EH domain containing 4)
- IL4I1 (interleukin 4 induced 1)
- IVNS1ABP (influenza virus NS1A binding protein)
- LMNA (lamin A/C)
- PDCD1 (programmed cell death 1)
- PFKFB3 (6-phosphofructo-2-kinase/fructose-2,6-biphosphatase 3)
- RBPJ (recombination signal binding protein for immunoglobulin kappa J region)
- RDX (radixin)
- RUNX1 (RUNX family transcription factor 1)
- SEMA7A (semaphorin 7A (JohnMiltonHagen blood group))
- SGPL1 (sphingosine-1-phosphate lyase 1)
- SH2D2A (SH2 domain containing 2A)
- SLAMF1 (signaling lymphocytic activation molecule family member 1)
- SYP (synaptophysin)
- TYMP (thymidine phosphorylase)

Study: PMC6330361
